Gene list: positive regulation of heparan sulfate proteoglycan biosynthetic process
Species: Homo sapiens
Database: Harmonizome dataset GO Biological Process Annotations
Description: Any process that increases the rate, frequency or extent of heparan sulfate proteoglycan biosynthesis. Heparan sulfate proteoglycan biosynthetic processes are the chemical reactions and pathways resulting in the formation of the heparan sulfate proteoglycan, a glycosaminoglycan with repeat unit consisting of alternating alpha-(1->4)-linked hexuronic acid and glucosamine residues. (Gene Ontology, GO_0010909)
Link: http://amigo.geneontology.org/amigo/term/GO:0010909
Set type: biological process
Association: gene-biological process associations from curated gene annotations
Measurement: association by literature curation

Genes (3):
- CTNNB1 (catenin beta 1)
- PXYLP1 (2-phosphoxylose phosphatase 1)
- TCF7L2 (transcription factor 7 like 2)
